# epithelial cell differentiation

Organism: Mus musculus
Source: Gene Ontology annotations
Aspect: biological process
Further genes annotated only to more specific terms: 586
Evidence codes: IBA biological aspect of ancestor; IDA direct assay; IEA electronic annotation; IGI genetic interaction; IMP mutant phenotype; ISO sequence orthology; ISS sequence or structural similarity

The process in which a relatively unspecialized cell acquires specialized features of an epithelial cell, any of the cells making up an epithelium.

Genes annotated directly (37):
- Barx1 (BarH-like homeobox 1): acts upstream of or within, IMP (occurs in stomach epithelium; results in acquisition of features of gut endothelial cell) PMID:15809042
- Bmp7 (bone morphogenetic protein 7): acts upstream of or within, IMP (occurs in urethra of male; results in acquisition of features of epithelial cell) PMID:17878916
- Cbfa2t2 (CBFA2/RUNX1 translocation partner 2): acts upstream of or within, IMP PMID:16227606
- Cd63 (CD63 antigen): involved in, ISO; IEA
- Cdhr2 (cadherin-related family member 2): involved in, ISS; IEA; ISO
- Dlx5 (distal-less homeobox 5): acts upstream of or within, IGI with Dlx6 (occurs in urethra of male; results in acquisition of features of epithelial cell) PMID:17878916
- Dlx6 (distal-less homeobox 6): acts upstream of or within, IGI with Dlx5 (occurs in urethra of male; results in acquisition of features of epithelial cell) PMID:17878916
- Ehf (ets homologous factor): involved in, ISS; IEA
- F11r (F11 receptor): acts upstream of or within, IDA (occurs in trophectoderm; results in acquisition of features of early embryonic cell (metazoa)) PMID:15494378; IDA (occurs in trophectoderm; results in acquisition of features of epithelial cell) PMID:15494378
- Fgf10 (fibroblast growth factor 10): acts upstream of or within, IMP PMID:16618415
- Fgfr2 (fibroblast growth factor receptor 2): acts upstream of or within, IMP PMID:16618415 | involved in, IEA
- Fzd1 (frizzled class receptor 1): acts upstream of or within, IDA (occurs in stomach epithelium; results in acquisition of features of gut endothelial cell) PMID:15809042; IGI with Barx1 (occurs in stomach epithelium; results in acquisition of features of gut endothelial cell) PMID:15809042
- Fzd2 (frizzled class receptor 2): acts upstream of or within, IDA (occurs in stomach epithelium; results in acquisition of features of gut endothelial cell) PMID:15809042; IGI with Barx1 (occurs in stomach epithelium; results in acquisition of features of gut endothelial cell) PMID:15809042
- Gata6 (GATA binding protein 6): acts upstream of or within, IMP (occurs in pancreas) PMID:16887115 | involved in, IBA
- Gdf7 (growth differentiation factor 7): acts upstream of or within, IMP (occurs in epithelium of seminal vesicle) PMID:11356025
- Id3 (inhibitor of DNA binding 3): acts upstream of or within, IDA (occurs in cochlea; results in acquisition of features of epithelial cell) PMID:16407553
- Irf6 (interferon regulatory factor 6): acts upstream of or within, IMP PMID:19439425
- Jag2 (jagged 2): acts upstream of or within, IMP PMID:19439425
- Krt10 (keratin 10): acts upstream of or within, IDA (results in acquisition of features of basal cell of epidermis) PMID:19303854
- Krt14 (keratin 14): acts upstream of or within, IDA (results in acquisition of features of basal cell of epidermis) PMID:19303854 | involved in, ISO
- Krt4 (keratin 4): involved in, IMP PMID:9727004
- Neurog3 (neurogenin 3): acts upstream of or within, IMP PMID:12080087
- Nr5a2 (nuclear receptor subfamily 5, group A, member 2): acts upstream of or within, IMP (occurs in pancreas; results in acquisition of features of pancreatic acinar cell) PMID:25063451
- Nrbp1 (nuclear receptor binding protein 1): involved in, IMP PMID:22510880
- Pparg (peroxisome proliferator activated receptor gamma): acts upstream of or within, IGI with Tgfb1i1 (results in acquisition of features of epithelial cell) PMID:15687259
- Pthlh (parathyroid hormone-like peptide): acts upstream of or within, IMP (occurs in lung; results in acquisition of features of epithelial cell of lung) PMID:15162506
- Six1 (sine oculis-related homeobox 1): acts upstream of or within, IMP (occurs in thymus primordium; results in acquisition of features of epithelial cell) PMID:16530750
- Slc9a2 (solute carrier family 9 (sodium/hydrogen exchanger), member 2): involved in, IMP PMID:34985202
- Tbx1 (T-box 1): acts upstream of or within, IMP (occurs in lower jaw incisor enamel organ; results in acquisition of features of ameloblast) PMID:19233155; IMP (occurs in upper jaw incisor enamel organ; results in acquisition of features of ameloblast) PMID:19233155; IMP (occurs in lower jaw incisor; results in acquisition of features of ameloblast) PMID:20816801
- Tcf21 (transcription factor 21): acts upstream of or within, IMP PMID:10572052
- Tgfb1i1 (transforming growth factor beta 1 induced transcript 1): acts upstream of or within, IGI with Pparg (results in acquisition of features of epithelial cell) PMID:15687259
- Tgfb2 (transforming growth factor, beta 2): acts upstream of, ISS; ISO
- Trp63 (transformation related protein 63): acts upstream of or within, IMP (occurs in epithelium of vagina; results in acquisition of features of epithelial cell) PMID:12368184; IMP (occurs in pudendum of female; results in acquisition of features of epithelial cell) PMID:12368184; IMP (occurs in urethra of male; results in acquisition of features of epithelial cell) PMID:17878916
- Upk1a (uroplakin 1A): involved in, ISS; IEA; ISO
- Upk2 (uroplakin 2): involved in, IBA; ISO
- Vegfa (vascular endothelial growth factor A): acts upstream of or within, IMP (occurs in pigmented retinal epithelium; results in acquisition of features of epithelial cell) PMID:16251428
- Wt1 (WT1 transcription factor): involved in, IMP PMID:9927198

Genes annotated directly: involved in, IEA (27):
Acadvl Gstk1 Cnn3 St14 Dnph1 Sult1b1 Vdac1 Fgfr3 Aldoc Col4a1 Tollip Anxa4 Tpp1 Cdk1 Pih1d1 Cpt1a Anxa7 Fgfr1 Fn3k Pter Vil1 Ctsb Pcna Msi1 Casp6
Epha2 Pgk1

Genes annotated directly: involved in, IBA (25):
- Krt34 (keratin 34)
- Krt31 (keratin 31)
- Krt39 (keratin 39)
- Krt12 (keratin 12)
- Fat4 (FAT atypical cadherin 4)
- Dlx3 (distal-less homeobox 3)
- Krt20 (keratin 20)
- Krt28 (keratin 28)
- Krt36 (keratin 36)
- Krt32 (keratin 32)
- Krt27 (keratin 27)
- Krt13 (keratin 13)
- Krt42 (keratin 42)
- Krt17 (keratin 17)
- Krt35 (keratin 35)
- Krt24 (keratin 24)
- Krt33b (keratin 33B)
- Krt15 (keratin 15)
- Krt26 (keratin 26)
- Krt25 (keratin 25)
- Krt33a (keratin 33A)
- Krt19 (keratin 19)
- Krt23 (keratin 23)
- Krt40 (keratin 40)
- Krt9 (keratin 9)

Genes annotated directly: involved in, IEA; ISO (6):
Bdh2, Tagln, Tagln2, Tst, Upk1b, Upk3a

Genes annotated directly: involved in, ISO (7):
Ces1a, Ces1e, Ces1f, Crhr1, Crhr2, Stx2, Syt13

Identifier: GO:0030855
Parent terms: is a cell differentiation; part of epithelium development
Child terms with annotated genes: epithelial cell development (234); columnar/cuboidal epithelial cell differentiation (96); epidermal cell differentiation (209); polarized epithelial cell differentiation (24); leading edge cell differentiation (2); epithelial cell differentiation involved in kidney development (39); enteroendocrine cell differentiation (35); endothelial cell differentiation (92); Sertoli cell differentiation (33); granulosa cell differentiation (3); mesenchymal to epithelial transition (16); lung epithelial cell differentiation (32); mammary gland epithelial cell differentiation (17); epithelial cell differentiation involved in embryonic placenta development (3); epithelial cell differentiation involved in salivary gland development (2); epithelial cell differentiation involved in prostate gland development (14); hepatoblast differentiation (3); lens fiber cell differentiation (31); hepatocyte differentiation (14); epithelial cell fate commitment (17); corneal epithelial cell differentiation (1)
